oligopeptide export from mitochondrion
Canis lupus familiaris, Gene Ontology annotations

The process in which an oligopeptide is transported out of the mitochondrial matrix. Oligopeptides are molecules that contain a small number (2 to 20) of amino-acid residues connected by peptide linkages.

Identifier: GO:0090374
Parent terms: is a oligopeptide transmembrane transport
Aspect: biological process
Evidence codes: IBA biological aspect of ancestor; IEA electronic annotation

Genes annotated directly (1):
- ABCB10 (ATP binding cassette subfamily B member 10): involved in, IBA; IEA

Genes annotated directly: involved in, IEA (5):
ABCB8 ABCB11 ABCB4 ABCB5 ABCB1
